Organism: Macaca mulatta
Source: Gene Ontology annotations
Aspect: biological process
Evidence codes: IBA biological aspect of ancestor; IEA electronic annotation

Genes annotated directly: involved in, IEA (19):
ARL13B, CC2D2A, CDON, CHRD, DYRK2, IFT172, IFT27, IFT56, KIAA0586, MAP3K10, NOG, PKD2L1, PTCHD1, SEPTIN2, TMEM17, TTBK2, TUBA4A, ULK3, ZIC3

Genes annotated directly: involved in, IEA; IBA (4):
GLI3 GLI1 EVC STK36

Genes annotated directly: involved in, IBA; IEA (8):
- DHH (desert hedgehog signaling molecule)
- EVC2 (EvC ciliary complex subunit 2)
- GLI2 (GLI family zinc finger 2)
- IHH (Indian hedgehog signaling molecule)
- SHH (sonic hedgehog signaling molecule)
- SMO (smoothened, frizzled class receptor)
- TCTN2 (tectonic family member 2)
- TCTN3 (tectonic family member 3)

Genes annotated directly: involved in, IBA (11):
DISP1, DISP2, GPC2, HIPK1, HIPK2, IFT25, MGRN1, SCUBE1, SCUBE2, SCUBE3, STIL

GO term: smoothened signaling pathway
The series of molecular signals generated as a consequence of activation of the transmembrane protein Smoothened.
Identifier: GO:0007224
Synonyms: hedgehog signaling pathway; smoothened signalling pathway
Parent terms: is a cell surface receptor signaling pathway
